mitophagy (GO:0000423)
Drosophila melanogaster, FlyEnrichr library GO Biological Process GeneRIF Predicted zscore

Set type: genes predicted for the term from their co-expression with genes already linked to it

Genes (110):
Hsp60C, Diap2, Erk7, Klp59D, Est-6, ATP8B, Idgf2, mino, Sac1, sals, exu, Pcyt2, Nep4, cry, Mpc1, Idgf6, Sirt4, CG10298, yuri, Lkb1, Ubi-p63E, gzl, mxt, Taz, Sirt2,
RFeSP, Gpdh1, Alas, Scsalpha1, Kank, Spn42Dd, kat-60L1, loqs, Marf, Esyt2, Cul3, mlt, capu, Strn-Mlck, stmA, HDAC6, knon, eas, Ucp4C, Cdlc2, ProtB, ATP7, sws, mil, LpR1,
Amph, Rim2, toc, wash, SPE, CYLD, Fhos, chb, betaTub97EF, mib2, Idh, mAcon1, Klp59C, up, Men, Desat1, lobo, Acer, ACC, betaTub85D, Eno, Irk2, Mlp84B, nec, Root,
Acsl, cmb, Npl4, Gpo1, jar, Zasp66, Sod2, IscU, ATPsynF, D2hgdh, CLIP-190, fbl, Pkd2, Srpk79D, Miro, PGRP-LC, CG33791, CSN1a, wupA, Mst77F, CG14740, Tps1, bb8, twin, orb2,
Rhau, Prosalpha6T, Duba, speck, Zasp52, Aldh, Acam, SdhB, hmw, Lpin
